Organism: Homo sapiens
Source: ChEA3 tissue library, adipose
Content: genes co-expressed with the factor in samples of this tissue

Co-expressed genes (300):
RP11-147B8.4, DNAJB8, LL0XNC01-16G2.1, HTR1A, POM121L3P, CYP2A7P1, CYP2F1, GOLGA6D, RP11-24M17.5, C19orf84, PRR21, KLK3, KRTAP10-9, LRFN2, ALG3P1, CYP2A13, SPATA31B1P, RP11-798K23.3, IGFL1, AC069513.1, IFNL3, C3P1, LHFPL4, MFRP, RP11-404K5.2,
U82671.8, GFY, RP11-216N14.5, RP11-989E6.11, ACTL11P, AC023491.2, C16orf96, RP11-1023L17.2, AC018865.5, FOXG1, LRTM2, U82695.5, HM190170.1, HRH3, AMHR2, KLK6, USP17L11, IGFN1, NAT16, CABP2, HSPB9, KRTAP10-10, CPNE6, KRTAP10-11, ESPNP,
VAX1, CT476828.21, CT476828.5, RUFY4, MUC6, CFAP99, RP11-1379J22.7, RP11-823P9.3, SDR42E2, REXO1L6P, EMX1, TAS1R2, NUTM1, HTR3C, RTP5, OTOG, OR7E129P, PNMA5, OPTC, KLK4, CT476828.20, KLK2, RSPH6A, NCAN, PRR36,
FOXP3, RP11-98J23.1, GPR179, ZDHHC22, TNFRSF13B, PHOX2B, KCNC1, KRTAP10-2, GRM4, DNM1P34, MPIG6B, MAGEA4, DNM1P31, TMEM91, ABCD1P2, SLC22A8, CUX2, FGD5P1, MAGEC3, LCN9, DISP3, KLK15, KRT16P3, PNCK, DDX11L16,
GARIN6, SPATA31D3, DMBX1, TTC9B, ASIC4, CACNA1F, AC009299.4, APOC2, SPATA31E2P, SPATA31E1, PLK5, OR7E145P, DUOXA1, AC105339.1, MUC4, PALM3, MYADML, TLX1, TBC1D3P2, CARMIL3, ZFHX2, USP17L13, GOLGA6L2, TMEM179, GPR55,
KCNJ9, RP11-483E23.2, MUC3A, MUC12, SLC6A10P, GOLGA6L22, TULP1, KRT9, C13orf42, OR10H5, RP11-305F5.2, SACK1C, B3GALT5, HAP1, RP11-424E7.3, SPANXN2, OR2AT2P, EIF4E1B, TTBK1, PRR30, RP1L1, SLC12A3, PLA2G2F, RCVRN, SLC6A7,
CICP11, CAPN12, CATSPERG, TBX6, USP17L23, OR14J1, RP3-407E4.3, PGLYRP2, RASGEF1A, MUC2, ABC13-47488600E17.1, SLC6A3, CIMIP5, FOXI2, SPATA31E3P, REXO1L1P, CALB1, LMX1B, ONECUT3, MUCL3, KCND1, TBC1D21, RP11-104H15.12, GJB4, HTR6,
PLEKHD1, ZAN, RP11-797H7.1, TMEM235, PROM2, NEUROG1, GPR26, PRR20C, BPIFB3, RP11-848G14.5, RP11-240B13.2, MUC17, ONECUT1, SLC23A1, GOLGA6L1, RP11-794P6.2, RTL4, AQP6, EPHA8, PRSS33, PPP2R2C, JPH4, COX6B2, GABRQ, CCDC33,
FGF22, FAM169BP, CAPN13, TLCD3B, GNG13, NXPH1, SPACA6, SLC5A5, RP11-382D8.5, MUC5AC, SDK2, SPDYE14, PAX2, HMGB1P39, SCGB3A2, DDX11L1, CYP8B1, LILRP1, OR1M1, C20orf144, SSX13P, RSPH10B2, ITIH6, ST8SIA2, SCRT2,
TMPRSS6, UPK2, RP11-114H24.2, NIBAN3, POM121L6P, GABRP, CGB7, DBF4B, AL356289.1, MTCO3P43, RP11-432M8.5, KLHL35, CACNG8, ERVW-2, GPR148, ATP1A3, CHRNA4, RP11-605F14.2, GRM2, LDHBP1, DPYSL5, GRIN1, HOXB1, SPDYE11, KNCN,
OR7E59P, CDK5R2, TUBB4A, GOLGA6L7, DUX4L19, ANKRD60, STRC, DAO, NALF2, KRT17P4, ABHD12B, LPA, PAX4, RP11-439M15.1, PRSS27, KCNA7, MYO1A, MAPK4, DNAH2, OR7E121P, AC008132.13, PADI6, ODAD3, HTR1E, KRT3,
CCDC27, MAGIX, AC006427.2, PRSS56, MDS2, ATP6V0CP1, OR7G2, SCN2B, GOLGA8UP, BCAN, IGDCC3, SPATA31A1, DUSP15, MROH3P, GRK1, RP11-21G15.1, CDHR2, MOG, SSX4, SSX4B, GOLGA8G, RP11-390M11.1, C10orf71, LLNLR-304A6.2, USP17L6P

Transcription factor: ZIC3 (Zic family zinc finger 3)
